# Long coccyx

Organism: Homo sapiens
Source: Human Phenotype Ontology gene annotations

Genes with this phenotype in their diseases (1):
- TRPV4 (transient receptor potential cation channel subfamily V member 4): metatropic dysplasia (OMIM:156530)

Identifier: HP:0002831
Synonyms: Long tailbone
Parent terms: is a Abnormal coccyx morphology
